# GO0016706 oxidoreductase activity with incorporation or reduction of molecular oxygen 2 oxoglutarate

Organism: Mus musculus
Source: miEAA, miRWalk GO mature

microRNAs (17):
- mmu-miR-30e-5p
- mmu-miR-17-5p
- mmu-miR-132-3p
- mmu-miR-9-5p
- mmu-miR-340-5p
- mmu-miR-324-3p
- mmu-miR-181a-5p
- mmu-miR-136-5p
- mmu-miR-122-5p
- mmu-miR-7b-5p
- mmu-mir-132
- mmu-miR-223-3p
- mmu-miR-24-3p
- mmu-miR-124-3p
- mmu-let-7b-5p
- mmu-mir-137
- mmu-miR-34b-5p
